Organism: Homo sapiens
Source: DisGeNET, all sources
Class: Disease or Syndrome

Score below 0.1, mostly text-mined (10):
- LTC4S (leukotriene C4 synthase)
- IL33 (interleukin 33)
- LYST (lysosomal trafficking regulator)
- ITGA2 (integrin subunit alpha 2)
- KRAS (KRas proto-oncogene, GTPase)
- MT-CO1 (mitochondrially encoded cytochrome c oxidase I)
- PIK3CA (phosphatidylinositol-4,5-bisphosphate 3-kinase catalytic subunit alpha)
- PTGS1 (prostaglandin-endoperoxide synthase 1)
- MMRN1 (multimerin 1)
- POU2F3 (POU class 2 homeobox 3)

Disease: aspirin sensitivity
UMLS: C0741250
